GO term: Vps55/Vps68 complex
Species: Danio rerio
Database: Gene Ontology annotations
Description: A membrane-associated protein complex that is required for a late stage of endosomal transport. In budding yeast, this complex consists of Vps55p and Vps68p proteins.
Identifier: GO:0034424
Parent terms: is a membrane protein complex; part of endosome membrane
Aspect: cellular component
Evidence codes: IBA biological aspect of ancestor

Genes annotated directly (1):
- leprot (leptin receptor overlapping transcript): part of, IBA
